# MP_ENCEPHALOMENINGOCELE

Organism: Mus musculus
Source: MSigDB 2026.2.Mm, Mammalian Phenotype Ontology

hernial protrusion of the brain and its meninges through an opening or defect in the skull, most often occurring in the occipital region

Members (14):
Apaf1, Casp3, Cecr2, Dnm2, Erp44, Fuz, Gli3, Grhl2, Nubp2, Ptpn9, Scrib, Tet1, Tmem67, Txndc15

Exact source: MP:0012260
